Organism: Rattus norvegicus
Source: Gene Ontology annotations
Aspect: molecular function
Evidence codes: IBA biological aspect of ancestor; IDA direct assay; IEA electronic annotation; IPI physical interaction; ISO sequence orthology; ISS sequence or structural similarity; NAS non-traceable author statement

Genes annotated directly (21):
- Cd36l1 (CD36 molecule like 1): enables, IDA PMID:10487979
- Thbs1 (thrombospondin 1): enables, IDA PMID:10487979
- Nrros (negative regulator of reactive oxygen species): enables, IBA; IEA; ISO
- Ltbp3: enables, IEA; ISO
- Wfikkn2 (WAP, follistatin/kazal, immunoglobulin, kunitz and netrin domain containing 2): enables, IBA; IEA; ISO
- Tsku (tsukushi, small leucine rich proteoglycan): enables, ISS; ISO
- Tgfbr2: contributes to, ISO | enables, IBA; ISO
- Tgfbr3l: contributes to, IBA
- Wfikkn1 (WAP, follistatin/kazal, immunoglobulin, kunitz and netrin domain containing 1): enables, IBA; ISO
- Tgfbr1: contributes to, ISO | enables, IDA PMID:8272871; IEA; ISO
- Ltbp4: enables, IBA; IEA; ISO
- Lrrc32 (leucine rich repeat containing 32): enables, IEA; ISO
- Eng (endoglin): contributes to, ISO | enables, IEA; ISO
- Cd36 (CD36 molecule): enables, IDA PMID:10487979
- Twsg1 (twisted gastrulation BMP signaling modulator 1): enables, IEA; ISO
- LOC134486712 (platelet glycoprotein 4-like): enables, IDA PMID:10487979
- Ttc27 (tetratricopeptide repeat domain 27): enables, IEA
- Agrn (agrin): enables, IPI with RGD:69095 PMID:20505824
- Tgfb3: enables, ISS; ISO
- Tgfbr3: contributes to, IPI with UniProtKB:P61812 PMID:7852346; IBA; ISO | enables, NAS PMID:1333192; IDA PMID:1657407; IDA PMID:1744125; IDA PMID:8106553; 2 more
- Vasn (vasorin): enables, IBA; ISO

Genes annotated directly: enables, ISO (6):
- Ltbp1
- Acvrl1 (activin A receptor like type 1)
- Acvr1 (activin A receptor type 1)
- Itgav (integrin subunit alpha V)
- Chrdl1 (chordin-like 1)
- Hyal2 (hyaluronidase 2)

Shown not to apply (1):
- Acvr2b (activin A receptor type 2B): enables, ISO

GO term: transforming growth factor beta binding
Binding to TGF-beta, transforming growth factor beta, a multifunctional peptide that controls proliferation, differentiation and other functions in many cell types.
Identifier: GO:0050431
Synonyms: TGF-beta binding; TGFbeta binding
Parent terms: is a growth factor binding; is a cytokine binding
